Organism: Arabidopsis thaliana
Source: Gene Ontology annotations
Aspect: molecular function
Evidence codes: IDA direct assay

Genes annotated directly (1):
- SEX4 (dual specificity protein phosphatase (DsPTP1) family protein): enables, IDA PMID:24799671

GO term: amylopectin binding
Binding to amylopectin.
Identifier: GO:2001066
Parent terms: is a carbohydrate derivative binding
